# Mgl_12, allen brain

Organism: Homo sapiens
Source: Human Reference Atlas ASCT+B tables
Organ: allen brain
References: Siletti, Kimberly et al. 2022. "Transcriptomic diversity of cell types across the adult human brain." bioRxiv. https://doi.org/10.1101/2022.10.12.511898; https://doi.org/10.1101/2022.10.12.511898

Gene markers (2):
- MRC1 (mannose receptor C-type 1)
- F13A1 (coagulation factor XIII A chain)

Located in: brain
